regulation of cell proliferation in bone marrow
Sus scrofa, Gene Ontology annotations

A process that modulates the frequency, rate or extent of cell proliferation in the bone marrow.

Identifier: GO:0071863
Synonyms: regulation of bone marrow cell proliferation
Parent terms: is a regulation of cell population proliferation
Regulates: regulates cell proliferation in bone marrow
Child terms with annotated genes: positive regulation of cell proliferation in bone marrow (1)
Aspect: biological process
Evidence codes: IEA electronic annotation

Genes annotated directly (1):
- SETD4 (SET domain containing 4): involved in, IEA

Further genes annotated to more specific terms (1):
LEF1
